Organism: Homo sapiens
Source: Harmonizome dataset GO Biological Process Annotations 2023
Set type: biological process
Association: gene-biological process associations from curated gene annotations
Measurement: association by literature curation

Genes (80):
ABCA13, ABCA7, AHSG, ANKFY1, APOA1, APOA2, APOA5, APOE, AXL, AZU1, B2M, BICD1, C3, CALR, CALY, CAMK1D, CBL, CBLL1, CCL19, CCL21, CD151, CD47, CDC42, CLEC7A, CLIP3,
CLN3, CLU, CYBA, DAB2, DLL1, DOCK2, F3, FCER1G, FCGR2B, FLOT1, FPR2, GAS6, GATA2, GPC3, HFE, HIP1, HNRNPK, IFNG, IL15, IL15RA, IL1B, IL2RB, IL2RG, IL4, LDLRAP1,
LMAN2, LRP1, LYAR, MBL2, MERTK, NEDD4L, NLGN1, PLA2G5, PPT1, PYCARD, RAB21, RAB27A, SERPINE1, SFTPD, SGIP1, SIRPA, SIRPB1, SIRPG, SLC11A1, SMPD1, SNCA, SPACA3, TFR2, TNF, TOR1A,
TREM2, TUB, TULP1, VPS28, VTN

Set: positive regulation of endocytosis
Any process that activates or increases the frequency, rate or extent of endocytosis. (Gene Ontology, GO_0045807)
Link: http://amigo.geneontology.org/amigo/term/GO_0045807
